# syndromic X-linked intellectual disability Najm type

Organism: Homo sapiens
Source: Alliance of Genome Resources disease annotations
Evidence codes: IAGP association of genotype and phenotype; IEA electronic annotation

A syndromic X-linked intellectual disability characterized by severe intellectual disability, microcephaly with pontine and cerebellar hypoplasia that has material basis in heterozygous mutation or deletion in the CASK gene on chromosome Xp11.

Associated genes (8):
- CASK (calcium/calmodulin dependent serine protein kinase): implicated, IAGP
- CSNK1A1 (casein kinase 1 alpha 1): implicated via orthology, IEA based on HRR25 (Sce)
- CSNK1A1L (casein kinase 1 alpha 1 like): implicated via orthology, IEA based on HRR25 (Sce)
- CSNK1D (casein kinase 1 delta): implicated via orthology, IEA based on HRR25 (Sce)
- CSNK1E (casein kinase 1 epsilon): implicated via orthology, IEA based on HRR25 (Sce)
- RPL10 (ribosomal protein L10): implicated via orthology, IEA based on RPL10 (Sce)
- RPL10L (ribosomal protein L10 like): implicated via orthology, IEA based on RPL10 (Sce)
- TPTEP2-CSNK1E (TPTEP2-CSNK1E readthrough): implicated via orthology, IEA based on HRR25 (Sce)

Identifier: DOID:0060807
Synonyms: intellectual developmental disorder and microcephaly with pontine and cerebellar hypoplasia; Mental Retardation and Microcephaly with Pontine and Cerebellar Hypoplasia; MICPCH; MICPCH syndrome; MRXSNA; syndromic X-linked mental retardation, Najm type
Parent terms: is a syndromic X-linked intellectual disability; is a microcephaly
